GO term: pyroglutamyl-peptidase activity
Species: Aspergillus nidulans FGSC A4
Database: Gene Ontology annotations
Description: Catalysis of the release of the N-terminal pyroglutamyl group from a peptide or protein.
Identifier: GO:0016920
Parent terms: is a cysteine-type peptidase activity; is a omega peptidase activity
Aspect: molecular function
Evidence codes: IEA electronic annotation

Genes annotated directly (1):
- ANIA_03943 (putative pyroglutamyl peptidase type I): enables, IEA
